perikaryon
Homo sapiens, Harmonizome dataset COMPARTMENTS Text-mining Protein Localization Evidence Scores

The portion of the cell soma (cell body) that excludes the nucleus. (Gene Ontology, GO_0043204)

Set type: cellular component
Association: protein-cellular component associations from automated text-mining of biomedical literature
Measurement: association by text-mining

Genes (206):
TH GNRH1 NPY TAC1 SST CHAT NTS CRH NPS GAL ACHE POMC PDYN MARCHF7 DBH CALCA PNMT CCK PVALB GHRH GAD2 CALB1 VIP TRH NGF
AVP NEFH ADCYAP1 FOS SLC18A3 CALB2 MAP2 GRP PENK OPRM1 SYP CARTPT RICTOR MAPT PRL GRIA4 PPY GLS2 CA4 GLS GRIA1 NEFM TPH1 SLC17A6 HCRT
ENO2 NGFR MBP GFAP MAP1B BCHE UTS2 BDNF DDC PRLH OXT DECR1 GAST CHGA SAG CEND1 INA CDK5 NTF4 SLC17A8 GRIK1 ADRA2A GRM1 PHF1 NPPA
HMOX2 PPP1R14C AGRP PALM NTF3 NDUFB11 BCS1L SNCB SYN1 APP ABAT GLUL NMU GLG1 CRHR1 GDNF ESR2 TUBA1A SLC17A7 NCAM1 CRCP ACP3 CRHBP ESR1 MAG
CLDN11 UCN HTR1A TECTA OPN4 KRT79 EPM2A SCG2 GRM5 GRIN2B ADRA2C RBFOX3 SOD2 NEFL SDF4 MAP4 GAP43 TRPV1 MT3 PYY GCG CNP OTOS CHRM4 SYNPR
DES GNB4 UTS2R DNM2 ELSPBP1 CRYAB GRM2 HDC PSPN INS MC3R IARS1 QPCT ALPP GRIN2A IGF1 ALB GYPE PALMD NOS1 UTS2B DLEU2L ALPG ALPL TACR1
GIGYF2 AIF1 CDAN1 GCH1 CTSD EPM2AIP1 NUCB2 GOT2 CA1 NPAT QKI CNR1 NLN GUCY2C LEP CA2 MAOB IGKV3-20 NPR1 MLN CHRNA4 DPP7 NES CHRM1 GALP
ENTPD3 CTSS RPGRIP1 PDE6C PRNP GOT1 TTK NHLRC1 CINP UBL5 GH1 DST CNGA4 RHOD ACE GNRHR2 TPP1 ARTN FGF2 HTT THY1 FTL ENTPD5 FTH1 TARDBP
CDK5R1 JUN PDE8A SLC18A2 PTDSS2 PAM
